Gene list: TG(20:1(11Z)/18:4(6Z,9Z,12Z,15Z)/22:4(7Z,10Z,13Z,16Z))
Species: Homo sapiens
Database: Harmonizome dataset HMDB Metabolites of Enzymes
Link: http://www.hmdb.ca/metabolites/HMDB50766
Set type: metabolite
Association: protein-metabolite associations by manual literature curation
Measurement: association by literature curation

Genes (34):
SLC27A1 MOGAT3 LIPA PLB1 MTTP CES1 PNLIP CETP PNLIPRP2 P4HB APOE APOA5 CEL LPL APOC3 MGLL MOGAT1 APOA1 DGAT1 CPT1A DGAT2 CPT1B PNPLA3 PNLIPRP1 CD36
CPT2 APOB APOA4 LIPG LIPF LIPC MOGAT2 PNPLA4 LIPE
